Set: adult ovary
Species: Homo sapiens
Database: Enrichr library Tissue Protein Expression from Human Proteome Map
Set type: proteins with high abundance in a cell line or tissue by mass spectrometry
Resource: http://www.humanproteomemap.org/index.php

Genes (301):
ABCG1, ADAM19, ADAM30, ADAMTS9, ADCY1, ADCY3, ADGRE1, AGPAT4, AHR, AHRR, AIPL1, AMHR2, ANGPTL1, ANKAR, ANKRD13C, ARSK, ART5, ASB8, ASCL4, ASPHD2, ATOSB, B3GALT5, B3GAT2, B9D1, BACE1,
BCLAF3, BEND3, BNC2, C21orf58, C22orf31, C2CD3, C6orf163, C7orf57, CATSPERZ, CBY1, CCL21, CD207, CDHR1, CFAP299, CFAP47, CFAP97D1, CHAC2, COL26A1, COX6B2, CRTAM, CST9L, CTAG2, CYP1A1, DAPK1, DCDC2C,
DIPK1A, DISP1, DNAJC15, DNAJC28, DNMT3B, DPF3, DROSHA, DSCC1, DYNLT2B, ECEL1, EDAR, EDNRA, EFCAB3, EFNA5, ELK1, EME2, FAAP100, FAM167B, FAM171A2, FAM181B, FAM186A, FAM47A, FASTKD3, FHIP2B, FOXF2,
FOXH1, FRMD6, FRRS1L, FTMT, FZD2, FZD7, GALNT17, GATA6, GINM1, GJA10, GLI2, GLIS2, GLP1R, GNG4, GPR161, GPR6, GRAMD2B, GRIN3A, GRIP1, GSDMC, GUCY1A2, GXYLT2, GZF1, HES6, HFM1,
HNF4G, HOXD3, HSF4, HYAL1, IFNGR2, IL10RA, IL6R, IMMP1L, INSL3, KANSL1L, KBTBD6, KCNA7, KCNK13, KCNMB3, KCNN1, KIRREL2, KLF9, KLHDC8A, KLHDC9, KPTN, LAMP5, LCTL, LEKR1, LGR4, LIX1,
LOC100129520, LRRTM1, LRRTM2, LRRTM4, LY6S-AS1, MAG, MAGEB5, MANSC1, MARCHF11, MAS1, MATN4, MEGF8, MEI1, MEIS3, MLLT3, MMP24, MOSPD3, MSANTD2, MSANTD3, MTCP1, MYRF, NKX2-4, NLGN1, NPAS2, NR4A1,
NR4A2, NR5A2, NUDT7, NYAP1, OLFML2B, OMD, OR13G1, OR4C13, OR51A2, OR51A4, OR5M10, OVCH1, P2RY2, PAGE1, PAX7, PBX4, PCDH12, PCDHA8, PCDHAC2, PCDHB10, PCDHB11, PCDHB15, PCDHB3, PDE1A, PDE1B,
PDE7A, PDGFRL, PEX2, PLCH2, PLEKHJ1, PLXDC1, POU5F2, PRR3, PRRT1, PSKH2, PTPRZ1, RAD51AP2, RASD2, RASSF7, REEP2, RFESD, RFK, RFTN2, RGS9, RHOBTB3, RHOXF1, RHOXF2, RHOXF2B, RMND5B, RORC,
RTL6, RTN4R, RWDD3, RYK, SAP30, SCN1B, SEMA4B, SEMA6B, SH3RF3, SHH, SHISA4, SHOC1, SIGLEC11, SIK1, SIK2, SIX4, SKA3, SLC16A8, SLC34A1, SLC35E4, SLC44A5, SLC6A7, SPACA5, SPACA5B, SPAG8,
SPATA31G1, SPMAP1, SPON2, SSX3, SSX4, SSX4B, SSX5, SSX7, STEAP2, STMN3, SULF2, TAS2R14, TBC1D29P, TBXT, TCF21, TCTN1, TCTN2, TCTN3, TENT5D, TERB2, TEX12, TIGD6, TMEM100, TMEM131, TMEM132C,
TMEM176A, TMEM237, TMEM63C, TNS4, TP53INP1, TRIM59, TRMO, TRUB2, TSHR, TSHZ3, TSPAN5, TTC16, TUBD1, TULP3, UBD, VEPH1, VPS9D1, VWCE, WBP1, WBP2NL, WDR5B, WFIKKN2, WHRN, WNT4, WT1,
ZCCHC12, ZFP1, ZFP37, ZFP82, ZFPM2, ZKSCAN3, ZMYM6, ZNF140, ZNF275, ZNF32, ZNF341, ZNF345, ZNF358, ZNF404, ZNF436, ZNF470, ZNF561, ZNF566, ZNF582, ZNF583, ZNF608, ZNF618, ZNF620, ZNF703, ZNF780A,
ZNF829
